regulation of action potential firing pattern (GO:0099608)
Mus musculus, miEAA, GO Annotations indirect mature

microRNAs (9):
mmu-let-7b-5p, mmu-miR-1306-5p, mmu-miR-329-3p, mmu-miR-362-3p, mmu-miR-466f-3p, mmu-miR-466q, mmu-miR-467f, mmu-miR-669c-3p, mmu-miR-8103
